Organism: Macaca mulatta
Source: Gene Ontology annotations
Aspect: biological process
Evidence codes: IEA electronic annotation; ISS sequence or structural similarity

Genes annotated directly (2):
- GAS6 (growth arrest specific 6): involved in, IEA; ISS
- RAMP2 (receptor activity modifying protein 2): involved in, IEA; ISS

Genes annotated directly: involved in, IEA (20):
- ANGPT1 (angiopoietin 1)
- FGA (fibrinogen alpha chain)
- FGB (fibrinogen beta chain)
- FGG (fibrinogen gamma chain)
- GATA2 (GATA binding protein 2)
- GATA3 (GATA binding protein 3)
- ICAM1 (intercellular adhesion molecule 1)
- IL10 (interleukin 10)
- IL13 (interleukin 13)
- IL4 (interleukin 4)
- KDR (kinase insert domain receptor)
- KRIT1 (KRIT1 ankyrin repeat containing)
- MAPK7 (mitogen-activated protein kinase 7)
- NFE2L2 (NFE2 like bZIP transcription factor 2)
- PAK4 (p21 (RAC1) activated kinase 4)
- PDPK1 (3-phosphoinositide dependent protein kinase 1)
- SCG2 (secretogranin II)
- SERPINE1 (serpin family E member 1)
- TNFAIP3 (TNF alpha induced protein 3)
- TNIP2 (TNFAIP3 interacting protein 2)

GO term: negative regulation of endothelial cell apoptotic process
Any process that stops, prevents or reduces the frequency, rate or extent of endothelial cell apoptotic process.
Identifier: GO:2000352
Synonyms: negative regulation of apoptosis of endothelial cells; negative regulation of endothelial cell programmed cell death by apoptosis; negative regulation of killing of endothelial cells; negative regulation of programmed cell death of endothelial cells by apoptosis; negative regulation of programmed cell death, endothelial cells
Parent terms: is a negative regulation of apoptotic process; is a regulation of endothelial cell apoptotic process
Regulates: negatively regulates endothelial cell apoptotic process
